Disease: Mucocutaneous leishmaniasis
Species: Homo sapiens
Database: DisGeNET, all sources
UMLS: C1328252
Class: Disease or Syndrome

Score 0.3 or more (1):
- IFNG (interferon gamma)

Score below 0.1, mostly text-mined (36):
TNF IL10 FLI1 IL6 TRBV20OR9-2 LMLN ANXA1 CCR5 CTLA4 FH G6PD GZMA HLA-A HLA-B HLA-C HLA-DRB1 HSPA4 IL4 CXCL8 CXCR1 CXCR2 IL17A CXCL10 LTA MMP1
CCL2 PRDX2 AIM2 FST B3GAT1 IL17D MYDGF NLRP3 RBM45 IL27 CLEC4D
